Organism: Rattus norvegicus
Source: Rat Genome Database disease ontology annotations
Evidence codes: ISO sequence orthology

Genes annotated directly (4):
- Champ1 (chromosome alignment maintaining phosphoprotein 1): ISO from OMIM; ISO from ClinVar PMID:23020937
- Src (SRC proto-oncogene, non-receptor tyrosine kinase): ISO from ClinVar PMID:25741868
- Camk2b (calcium/calmodulin-dependent protein kinase II beta): ISO from ClinVar PMID:25741868
- Kmt2e (lysine methyltransferase 2E): ISO from ClinVar PMID:25741868

Disease: neurodevelopmental disorder with hypotonia, impaired language, and dysmorphic features
An autosomal dominant intellectual developmental disorder characterized by global developmental delay, intellectual disability, severe speech impairment, hypotonia, distinctive craniofacial features, and variable multisystem involvement that has material basis in de novo heterozygous mutation in the CHAMP1 gene on chromosome 13q34.
Identifier: DOID:0070070
Synonyms: autosomal dominant intellectual developmental disorder 40; autosomal dominant mental retardation 40; autosomal dominant non-syndromic intellectual disability 40; CHAMP1 disorder; CHAMP1-related neurodevelopmental disorder; INTELLECTUAL DISABILITY, AUTOSOMAL DOMINANT 40
Parent terms: is a autosomal dominant intellectual developmental disorder
